Organism: Danio rerio
Source: FishEnrichr library GO Molecular Function 2018
Set type: genes annotated to a Gene Ontology molecular function

Genes (89):
alk, csf1ra, csf1rb, ddr1, ddr2a, ddr2b, ddr2l, egfra, ek1, epha2a, epha2b, epha3, epha4a, epha4b, epha4l, epha6, epha7, epha8, ephb1, ephb2a, ephb2b, ephb3, ephb3a, ephb4a, ephb4b,
ephb6, erbb2, erbb3a, erbb3b, erbb4a, erbb4b, fgfr1a, fgfr1b, fgfr2, fgfr3, fgfr4, flt1, flt3, flt4, gdnfa, gfra1a, igf1ra, igf1rb, insra, insrb, kdr, kdrl, kita, kitb, lmtk2,
LOC100329589, ltk, map3k10, map3k12, map3k15, map3k20a, map3k21, map3k5, map3k7, map3k9, mertka, met, mst1ra, mst1rb, musk, ntrk1, ntrk2a, ntrk2b, ntrk3a, ntrk3b, pdgfra, ret, ripk1l, ripk2, ror1,
ror2, ros1, ryk, si:ch211-1i11, si:ch211-45c16, si:ch73-40a2, taok1a, taok1b, taok2a, taok2b, taok3a, tek, tie1, tyro3

Gene list: MAP kinase kinase kinase activity (GO:0004709)
